Disease: dermatitis
Species: Homo sapiens
Database: Alliance of Genome Resources disease annotations
Description: A skin disease characterized by itchy, erythematous, vesicular, weeping and crusting patches of skin.
Identifier: DOID:2723
Synonyms: dermatitides; inflammatory skin disease; skin inflammation
Parent terms: is a skin disease; is a Inflammation
Child terms with annotated genes: acrodermatitis (2); contact dermatitis (94); photosensitivity disease (21); pyoderma (3); pustulosis of palm and sole (2); bullous skin disease (57); seborrheic dermatitis (2); Drug Eruptions (11); Exfoliative Dermatitis (6); Neonatal Inflammatory Skin and Bowel Disease (2)
Evidence codes: IAGP association of genotype and phenotype; IDA direct assay; IEA electronic annotation; IEP expression pattern; IMP mutant phenotype

Associated genes (10):
- COL1A1 (collagen type I alpha 1 chain): marker, IEP PMID:15727634
- TNF (tumor necrosis factor): implicated, IDA PMID:3171214
- IKBKB (inhibitor of nuclear factor kappa B kinase subunit beta): implicated, IMP PMID:20200541
- ADRB2 (adrenoceptor beta 2): implicated, IAGP PMID:16955193
- HCN2 (hyperpolarization activated cyclic nucleotide gated potassium and sodium channel 2): marker via orthology, IEA based on Hcn2 (Rno)
- IL13 (interleukin 13): implicated, IAGP PMID:23171465
- TRPV3 (transient receptor potential cation channel subfamily V member 3): implicated via orthology, IEA based on Trpv3 (Rno)
- HLA-B (major histocompatibility complex, class I, B): implicated, IAGP PMID:7573371
- ZNF750 (zinc finger protein 750): implicated, IAGP
- FGF2 (fibroblast growth factor 2): implicated, IDA PMID:16507899

Further genes annotated to more specific terms (162):
ADAM17 ANXA1 APOE ATP2B1 ATP2B2 ATP2B3 ATP2B4 ATP2C1 ATP2C2 BDNF BRD2 C3 CASP8 CAST CAT CCL20 CCL26 CCL27 CCR1 CCR2 CCR3 CCR5 CD151 CD36 CD40
CD40LG CD46 CD80 CD8A CDSN CFB CLDN1 CLDN23 CLU CMA1 COL17A1 COL6A5 COL7A1 CSTA CTLA4 CTSE CX3CL1 CX3CR1 DDB1 DDB2 DOCK8 DSG3 DSP DST EGFR
ELN ERCC1 ERCC2 ERCC3 ERCC4 ERCC5 ERCC6 ERCC8 EXPH5 F2 FCGR2A FERMT1 FERMT2 FERMT3 FLG FLG2 FLT1 GRIP1 GSTM1 GSTP1 GSTT1 GTF2H5 HAVCR1 HAVCR2 HLA-A
HLA-DQA1 HLA-DQB1 HLA-DRB1 HNMT HR ICAM1 IFNG IFNGR1 IGFBP3 IL13RA1 IL13RA2 IL17A IL17F IL18 IL18BP IL1RN IL2 IL21R IL25 IL32 IL4 IL4R IL5 ITGA3 ITGA6
ITGB4 KDR KLHL24 KRT14 KRT5 LAMA3 LAMB3 LAMC2 LTA MBL2 MIR155 MIR21 MMP1 MMP2 MMP3 MMP9 MS4A2 NAT1 NAT2 NFKBIA NFKBIZ NGF NGFR NOD1 NPSR1
NTRK1 ODC1 PCDH1 PHF11 PLAU PLEC POLH PSTPIP1 RELB RNASE3 SELP SERPINB8 SHARPIN SHOC2 SLC39A4 SPINK5 STAT4 TAP2 TERF2 TGFB1 TGM5 TIMD4 TLR2 TLR4 TLR7
TLR8 TMEM79 TNFAIP6 TRAF3IP2 TSLP UVSSA VDR VEGFA WASL XPA XPC XRCC1
